# regulation of mitochondrial depolarization (GO:0051900)

Organism: Homo sapiens
Source: miEAA, GO Annotations indirect mature

microRNAs (8):
- hsa-miR-615-3p
- hsa-miR-26b-5p
- hsa-miR-205-5p
- hsa-miR-335-5p
- hsa-miR-582-5p
- hsa-miR-96-5p
- hsa-miR-23a-3p
- hsa-miR-582-3p
